Regulator: TAF13 (TATA-box binding protein associated factor 13)
Organism: Homo sapiens
Source: RegNetwork

Targets (6):
- CPSF1 (cleavage and polyadenylation specific factor 1)
- TAF10 (TATA-box binding protein associated factor 10)
- TAF11 (TATA-box binding protein associated factor 11)
- TAF13 (TATA-box binding protein associated factor 13)
- TAF15 (TATA-box binding protein associated factor 15)
- TBP (TATA-box binding protein)
